Gene set: TGFBETA UP EPITHELIAL LARGE
Species: Homo sapiens
Database: SignatureDB (Staudt laboratory)

Genes (48):
ADAM19, ANGPTL4, ARHGEF18, ATF3, BHLHE40, BMPR2, CDKN1A, CDKN2B, CGB3, COL4A1, CCN2, CYP26B1, DLX2, EPHB2, ETS2, FSTL3, GADD45B, GRB10, IL11, CXCL8, ITGA5, ITGB6, JAG1, JUN, JUNB, MAP3K4, MN1, NEDD9, NKX3-1, P2RY2, PIM1, PLAU, PMEPA1, SERPINE1, SGK1, SKIL, SLC19A2, SMAD7, SMURF1, SMURF2, SOX4, SPHK1, ST3GAL1, TBX3, TUFT1, VDR, VEGFA, WNT5B
